Gene list: CP50-MEL-B
Species: Homo sapiens
Database: Harmonizome dataset Sanger Dependency Map Cancer Cell Line Proteomics
Description: cell line derived from skin (Catalogue of Somatic Mutations In Cancer)
Link: https://cellmodelpassports.sanger.ac.uk/passports/SIDM00175
Set type: cell line
Association: gene-cell line associations by differential expression of genes across cell lines
Measurement: protein expression by mass spectrometry

Higher abundance (99):
- ABHD14B (abhydrolase domain containing 14B)
- ACP5 (acid phosphatase 5, tartrate resistant)
- ANKFY1 (ankyrin repeat and FYVE domain containing 1)
- ARF4 (ARF GTPase 4)
- ARMC1 (armadillo repeat containing 1)
- ARMCX3 (armadillo repeat containing X-linked 3)
- ARSA (arylsulfatase A)
- ASB9 (ankyrin repeat and SOCS box containing 9)
- ATOX1 (antioxidant 1 copper chaperone)
- ATP13A1 (ATPase 13A1)
- CBR1 (carbonyl reductase 1)
- CCDC33 (coiled-coil domain containing 33)
- CCDC81 (coiled-coil domain containing 81)
- CENPF (centromere protein F)
- CEP170 (centrosomal protein 170)
- CEP57 (centrosomal protein 57)
- CHID1 (chitinase domain containing 1)
- CLASRP (CLK4 associating serine/arginine rich protein)
- CNP (2',3'-cyclic nucleotide 3' phosphodiesterase)
- CSRP1 (cysteine and glycine rich protein 1)
- CTSA (cathepsin A)
- CTSD (cathepsin D)
- DCT (dopachrome tautomerase)
- DDT (D-dopachrome tautomerase)
- DPM1 (dolichyl-phosphate mannosyltransferase subunit 1, catalytic)
- DPM3 (dolichyl-phosphate mannosyltransferase subunit 3, regulatory)
- EXOG (exo/endonuclease G)
- EXOSC3 (exosome component 3)
- FAH (fumarylacetoacetate hydrolase)
- FKBP10 (FKBP prolyl isomerase 10)
- FKBP1A (FKBP prolyl isomerase 1A)
- GAS7 (growth arrest specific 7)
- GBA1 (glucosylceramidase beta 1)
- GLYCTK (glycerate kinase)
- GOLPH3L (golgi phosphoprotein 3 like)
- GSN (gelsolin)
- HELLS (helicase, lymphoid specific)
- HEXA (hexosaminidase subunit alpha)
- HEXB (hexosaminidase subunit beta)
- HM13 (histocompatibility minor 13)
- HSPA2 (heat shock protein family A (Hsp70) member 2)
- INTS9 (integrator complex subunit 9)
- ITIH3 (inter-alpha-trypsin inhibitor heavy chain 3)
- KDM3B (lysine demethylase 3B)
- KIF23 (kinesin family member 23)
- LGALS8 (galectin 8)
- LPCAT2 (lysophosphatidylcholine acyltransferase 2)
- MAGED2 (MAGE family member D2)
- MAN2B1 (mannosidase alpha class 2B member 1)
- MEA1 (male-enhanced antigen 1)
- MOSPD2 (motile sperm domain containing 2)
- MVB12A (multivesicular body subunit 12A)
- MYO5A (myosin VA)
- MYO5C (myosin VC)
- MYOZ2 (myozenin 2)
- NDUFAF3 (NADH:ubiquinone oxidoreductase complex assembly factor 3)
- NES (nestin)
- NLE1 (notchless homolog 1)
- NSL1 (NSL1 component of MIS12 kinetochore complex)
- PEPD (peptidase D)
- PET117 (PET117 cytochrome c oxidase chaperone)
- PLD3 (phospholipase D family member 3)
- PLOD3 (procollagen-lysine,2-oxoglutarate 5-dioxygenase 3)
- POGLUT1 (protein O-glucosyltransferase 1)
- PTRH2 (peptidyl-tRNA hydrolase 2)
- PYGB (glycogen phosphorylase B)
- PYM1 (PYM1 exon junction complex associated factor)
- QDPR (quinoid dihydropteridine reductase)
- RAB25 (RAB25, member RAS oncogene family)
- RAB35 (RAB35, member RAS oncogene family)
- RAB3GAP1 (RAB3 GTPase activating protein catalytic subunit 1)
- RAB5A (RAB5A, member RAS oncogene family)
- RHOT2 (ras homolog family member T2)
- RPAP2 (RNA polymerase II associated protein 2)
- RPL37A (ribosomal protein L37a)
- SCAMP3 (secretory carrier membrane protein 3)
- SDCBP (syndecan binding protein)
- SERPINE2 (serpin family E member 2)
- SLC1A4 (solute carrier family 1 member 4)
- SLC25A5 (solute carrier family 25 member 5)
- SYNGR1 (synaptogyrin 1)
- SYNM (synemin)
- SYNRG (synergin gamma)
- TFB2M (transcription factor B2, mitochondrial)
- TIMM8A (translocase of inner mitochondrial membrane 8A)
- TMEM230 (transmembrane protein 230)
- TPP1 (tripeptidyl peptidase 1)
- TRAPPC12 (trafficking protein particle complex subunit 12)
- TRBV7-1 (T cell receptor beta variable 7-1 (non-functional))
- TRIM2 (tripartite motif containing 2)
- TTTY16 (testis expressed transcript, Y-linked 16)
- TUBB2A (tubulin beta 2A class IIa)
- TUBB4A (tubulin beta 4A class IVa)
- UGGT1 (UDP-glucose glycoprotein glucosyltransferase 1)
- VKORC1 (vitamin K epoxide reductase complex subunit 1)
- VPS33A (VPS33A core subunit of CORVET and HOPS complexes)
- WAPL (WAPL cohesin release factor)
- XYLB (xylulokinase)
- YPEL5 (yippee like 5)

Lower abundance (100):
- SLC16A3 (solute carrier family 16 member 3)
- TFB1M (transcription factor B1, mitochondrial)
- EGFR (epidermal growth factor receptor)
- TBC1D22A (TBC1 domain family member 22A)
- ESRP1 (epithelial splicing regulatory protein 1)
- IK (IK cytokine)
- KLF16 (KLF transcription factor 16)
- RP2 (RP2 activator of ARL3 GTPase)
- NOA1 (nitric oxide associated 1)
- CIROZ (ciliated left-right organizer protein containing ZP-N domains)
- MED20 (mediator complex subunit 20)
- WASF2 (WASP family member 2)
- EZR (ezrin)
- RAB3A (RAB3A, member RAS oncogene family)
- CLIP2 (CAP-Gly domain containing linker protein 2)
- RBM22 (RNA binding motif protein 22)
- ZC3H18 (zinc finger CCCH-type containing 18)
- MRPS14 (mitochondrial ribosomal protein S14)
- TSLIG1 (tRNA splicing ligase complex subunit 1)
- TMEM40 (transmembrane protein 40)
- MRPS18C (mitochondrial ribosomal protein S18C)
- GATC (glutamyl-tRNA amidotransferase subunit C)
- ALDH2 (aldehyde dehydrogenase 2 family member)
- DGCR8 (DGCR8 microprocessor complex subunit)
- AURKA (aurora kinase A)
- TERF2IP (TERF2 interacting protein)
- LSM4 (LSM4 homolog, U6 small nuclear RNA and mRNA degradation associated)
- PNISR (PNN interacting serine and arginine rich protein)
- VPS51 (VPS51 subunit of GARP complex)
- LEO1 (LEO1 component of Paf1/RNA polymerase II complex)
- PUM1 (pumilio RNA binding family member 1)
- NSMCE2 (NSE2 SUMO ligase component of SMC5/6 complex)
- CRBN (cereblon)
- BPTF (bromodomain PHD finger transcription factor)
- RBM8A (RNA binding motif protein 8A)
- PLXNA1 (plexin A1)
- LOC105374608 (uncharacterized LOC105374608)
- MTHFD2 (methylenetetrahydrofolate dehydrogenase (NADP+ dependent) 2, methenyltetrahydrofolate cyclohydrolase)
- RAP1A (RAP1A, member of RAS oncogene family)
- C1orf35 (chromosome 1 open reading frame 35)
- PNN (pinin, desmosome associated protein)
- NCOA6 (nuclear receptor coactivator 6)
- NUP43 (nucleoporin 43)
- CWC27 (CWC27 spliceosome associated cyclophilin)
- RTN3 (reticulon 3)
- TMEM259 (transmembrane protein 259)
- WTAP (WT1 associated protein)
- PPP4R2 (protein phosphatase 4 regulatory subunit 2)
- AKAP6 (A-kinase anchoring protein 6)
- MED6 (mediator complex subunit 6)
- NUP188 (nucleoporin 188)
- TECPR2 (tectonin beta-propeller repeat containing 2)
- CCDC117 (coiled-coil domain containing 117)
- CPSF2 (cleavage and polyadenylation specific factor 2)
- TMED5 (transmembrane p24 trafficking protein 5)
- NIPBL (NIPBL cohesin loading factor)
- PRC1 (protein regulator of cytokinesis 1)
- SNRPF (small nuclear ribonucleoprotein polypeptide F)
- AP1G1 (adaptor related protein complex 1 subunit gamma 1)
- USP13 (ubiquitin specific peptidase 13)
- NUSAP1 (nucleolar and spindle associated protein 1)
- CENPV (centromere protein V)
- STK38 (serine/threonine kinase 38)
- FBXO7 (F-box protein 7)
- AURKB (aurora kinase B)
- HIBCH (3-hydroxyisobutyryl-CoA hydrolase)
- PTP4A1 (protein tyrosine phosphatase 4A1)
- LSM8 (LSM8 homolog, U6 small nuclear RNA associated)
- ZNF22 (zinc finger protein 22)
- ARL2BP (ARF like GTPase 2 binding protein)
- NUDT16L1 (nudix hydrolase 16 like 1)
- NR1I3 (nuclear receptor subfamily 1 group I member 3)
- NFYB (nuclear transcription factor Y subunit beta)
- SNW1 (SNW domain containing 1)
- TMPO (thymopoietin)
- CCDC71L (coiled-coil domain containing 71 like)
- KMT2A (lysine methyltransferase 2A)
- BAZ2A (bromodomain adjacent to zinc finger domain 2A)
- GOLGA7 (golgin A7)
- DHX33 (DEAH-box helicase 33)
- SLC6A6 (solute carrier family 6 member 6)
- VLDLR (very low density lipoprotein receptor)
- FRG1 (FSHD region gene 1)
- C1orf122 (chromosome 1 open reading frame 122)
- CROCC (ciliary rootlet coiled-coil, rootletin)
- ARL15 (ARF like GTPase 15)
- CAPN5 (calpain 5)
- SMC6 (structural maintenance of chromosomes 6)
- GGACT (gamma-glutamylamine cyclotransferase)
- RBM42 (RNA binding motif protein 42)
- GTF3C5 (general transcription factor IIIC subunit 5)
- PTPRN2 (protein tyrosine phosphatase receptor type N2)
- AHCYL2 (adenosylhomocysteinase like 2)
- WDR27 (WD repeat domain 27)
- EIF1AD (eukaryotic translation initiation factor 1A domain containing)
- XPO7 (exportin 7)
- TMED3 (transmembrane p24 trafficking protein 3)
- AGL (amylo-alpha-1,6-glucosidase and 4-alpha-glucanotransferase)
- COMMD8 (COMM domain containing 8)
- SRSF9 (serine and arginine rich splicing factor 9)
